Organism: Bos taurus
Source: Gene Ontology annotations
Aspect: cellular component
Evidence codes: IEA electronic annotation

Genes annotated directly (1):
- FBXW7 (F-box and WD repeat domain containing 7): part of, IEA

GO term: Parkin-FBXW7-Cul1 ubiquitin ligase complex
A ubiquitin ligase complex containing Parkin (PARK2), the F-box protein FBXW7 (also called SEL-10) and a cullin from the Cul1 subfamily; substrate specificity is conferred by the F-box protein.
Identifier: GO:1990452
Synonyms: Park2-FBXW7-Cul1 complex; Parkin-FBXW7-Cul1 protein complex; Parkin/Cul1/F-box protein complex; PRKN-FBXW7-Cul1 complex
Parent terms: is a ubiquitin ligase complex
